# PLXNB2

Organism: Homo sapiens
Source: Enrichr library Enrichr Submissions TF-Gene Coocurrence
Set type: genes that most often occur with a transcription factor in gene lists submitted by users
Resource: http://amp.pharm.mssm.edu/Enrichr

Genes (299):
FLNB COL5A1 NFKBIA PABPC1 TCIRG1 VAT1 PLD3 LY6E SQSTM1 VCAN IER3 IGFBP7 KLF6 JUN ARPC1B NOTCH1 COL18A1 TAPBP ANXA5 CTDSP2 RRBP1 SOCS3 DNPEP POLR1G TNFRSF1A
PLEC EMP1 ACTG1 SLC38A2 SPTAN1 S100A4 CRIP2 HSP90AA1 TIMP1 BSG TGFBI MYOF HSPA5 GNAI2 IGFBP4 TRAF3 BHLHE40 FASN DUSP6 TNFAIP2 CTSZ TSC22D1 ZFHX3 CSF1R TUBB
LDHA SULF2 FGFR1 CAPN2 FOS RHOC GAS6 AXL SOX4 EZR TNFRSF21 BTG2 PRKCSH S100A10 SERPINH1 CELSR1 RAB31 CSRP1 JUNB SERPINB8 CKAP4 PLXND1 LGMN GDF15 DUSP1
SLC7A5 TPM4 FTH1 TLN1 ALDOA RARA FSTL1 P4HB PXDN ID1 HOOK2 HHAT LRIG1 SMAD3 ITGA3 GNS LIMA1 MYH9 COL6A1 AURKB ECE1 GPX1 LAMA5 VCL HMOX1
CD9 NECTIN2 ATP1A1 ACTB BCL6 GRN ZFP36L2 MSN ITGB4 FSCN1 CD82 NCOA3 EEF2 MRTFA GPI DAB2 DAG1 YWHAZ FADS1 PHLDA1 SDC4 LAMB2 TIMP2 CST3 PTPRS
CLIC4 CEBPB PTP4A3 EGR1 CTSB GLUL ENO1 TNS3 MARCKS CTSA PSAP LGALS3 LRP1 JUP RTN4 CTSC HOOK1 SPTBN1 SORT1 MKNK2 AGRN DDIT4 VEGFA ACTN4 RHOB
PTPRF AHNAK SGK1 CD74 MFGE8 ANXA4 CD81 DDOST ITGB1 CLU SERPINE2 TXNIP ITM2C ABCA1 CTNNA1 APP CLIC1 PLK2 ACTN1 TAGLN2 ANPEP ITGAV SIRPA ICAM1 LDLR
IGF2R ANXA1 TPM1 EPHA2 SLC3A2 TTYH3 CKB CCN1 ZFP36L1 CXXC5 NOTCH2 MLF2 TUBA1A UBC DHRS3 ID2 CNN3 IQGAP1 TRIO SREBF1 CNN2 NRP1 DPYSL2 NDRG1 COL4A2
FN1 CDKN1A LAMC1 HSPG2 CITED2 PALLD APOE ITGA5 DYNC1H1 VIM PIEZO1 ADGRG1 PRNP PMEPA1 MYO1C SVIL BASP1 ANXA2 COL1A1 ZMIZ1 GAPDH MYADM INF2 MVP LGALS3BP
FAT1 ID3 COL4A1 RXRA ITGA6 LRP10 COTL1 NCOR2 GADD45B ATP1B1 APLP2 CTSD CALR TNS1 ATF3 PRG2 GAA ZFP36 FLNA C3 HSPB1 S100A6 CTSH TINAGL1 PKN1
IFITM3 DLC1 KLF4 TPP1 ALCAM SPARC SDC1 DDR1 PKM CD151 HSP90B1 ZYX FOSL2 PLXNA1 CD44 LASP1 GSN CCND1 ITPR3 EFHD2 MMP14 LGALS1 B2M SLC2A1 GPC1
LTBP3 HSP90AB1 TGM2 SRC TUBB6 ITGB5 CSTB FCGRT DDR2 ARHGDIA EPRS1 THBS1 GNAS NIBAN2 LAMP1 TFRC MARCKSL1 LMNA HSPA8 CAPG ALDH2 CD63 EPHX1 S100A11
